Organism: Mus musculus
Source: Rat Genome Database disease ontology annotations
Evidence codes: IAGP association of genotype and phenotype; ISO sequence orthology

Genes annotated directly (2):
- Best1 (bestrophin 1): IAGP from MouseDO; ISO from OMIM; ISO from ClinVar PMID:10798642
- Prph2 (peripherin 2): ISO from ClinVar PMID:11139241

Disease: bestrophinopathy
A macular degeneration that is characterized by central vision loss, an absent electrooculogram light rise and a reduced electroretinogram, has material basis in autosomal recessive inheritance of homozygous or compound heterozygous mutation in the BEST1 gene on chromosome 11q12.
Identifier: DOID:0050662
Synonyms: ARB; autosomal recessive bestrophinopathy
Parent terms: is a macular degeneration; is a retinal disease; is a Hereditary Eye Diseases
